Disease: autosomal recessive nonsyndromic deafness 102
Species: Xenopus laevis
Database: Alliance of Genome Resources disease annotations
Description: An autosomal recessive nonsyndromic deafness that has material basis in mutation in the EPS8 gene on chromosome 12p12.
Identifier: DOID:0110463
Synonyms: autosomal recessive deafness 102; AUTOSOMAL RECESSIVE NONSYNDROMIC HEARING LOSS 102; DFNB102; EPS8-related condition
Parent terms: is a autosomal recessive nonsyndromic deafness
Evidence codes: IEA electronic annotation

Associated genes (2):
- eps8.L (epidermal growth factor receptor pathway substrate 8 L homeolog): implicated via orthology, IEA based on EPS8 (Hsa)
- eps8.S (epidermal growth factor receptor pathway substrate 8 S homeolog): implicated via orthology, IEA based on EPS8 (Hsa)
